# red or far-red light photoreceptor activity

Organism: Arabidopsis thaliana
Source: Gene Ontology annotations
Aspect: molecular function
Evidence codes: IMP mutant phenotype; TAS traceable author statement

The function of absorbing and responding to electromagnetic radiation with a wavelength of approximately 660-730nm. The response may involve a change in conformation.

Genes annotated directly (2):
- PHYA (phytochrome A): enables, TAS PMID:8400877
- PHYB (phytochrome B): enables, IMP PMID:12177480

Further genes annotated to more specific terms (3):
- PHYC (phytochrome C)
- PHYD (phytochrome D)
- PHYE (phytochrome E)

Identifier: GO:0009883
Synonyms: red/far-red light photoreceptor activity
Parent terms: is a photoreceptor activity
Child terms with annotated genes: far-red light photoreceptor activity (5); red light photoreceptor activity (1)
